Organism: Mus musculus (genes given as human orthologs)
Source: Harmonizome dataset Allen Brain Atlas Adult Mouse Brain Tissue Gene Expression Profiles
Set type: tissue
Association: gene-tissue associations by differential expression of gene across tissues
Measurement: gene expression by in situ hybridization

High expression (937):
DCAF11, PRPF4, PTPRC, SOX18, MIX23, NELFB, GOT1, MBTPS2, SLC35A3, BABAM1, SMG6, LONP1, UHMK1, SDHB, CSRP2, SLC2A2, NDUFAF7, LAMB1, LDHD, COQ9, MAP2K3, TOP3B, IDH3B, DUSP13B, KIF1A,
SYN3, RAVER1, SYT4, NME5, TMEM41B, EPS15L1, ATP5MC1, SHOX2, PTGR2, PRDM2, KCNK9, FAU, DOK7, NOX1, HCRTR2, MICOS10, CFAP69, MOCS2, NPHP3, ATP8A2, DGKQ, PDSS2, DHX29, MROH1, MIP,
ATG9B, ZNF274, PSMC1, MYH10, DSTN, PDZD7, SSBP3, NEURL1B, SELENOI, IRF7, LOC100129924, ITPRIP, DNAJC27, ALDOA, GMEB2, SNAPC1, TRIP11, PDZK1, CCDC61, FAM120B, TAFAZZIN, TUBGCP6, RRM1, MAGEE1, HSPH1,
SDCBP, STIP1, THOC5, MCF2, ABHD2, TRAPPC8, RNF166, MFSD12, STX16, EIF3J, SNCB, KLC4, RINT1, NXN, NIPSNAP2, CFLAR, LONP2, MFN2, PDE6B, GALR2, BICD2, ABHD12, DMAC2, ABTB1, ACSL5,
LRAT, MAB21L2, LAMA5, PDCD6, CLDN23, NPC2, BOLA1, PDGFRB, WASHC5, CCDC106, UTP15, EVA1B, ZNF385A, MKKS, KIFC3, PLEKHM2, PREPL, FBXW2, SPMAP2, BMPR1B, PLBD2, SNX22, KCNK7, DEF8, COA3,
TAS2R7, IGFBP3, MCOLN1, CHCHD10, RAG2, FXYD3, HSPA9, ACBD5, TLE2, FNDC5, OCA2, AVL9, DNAJC5G, FADS1, RIDA, IL7R, ABO, DPH1, NUDT22, TYMP, RBPMS2, PCOLCE2, LGALS3BP, CLPS, MAP2K7,
ZNF507, FBXO33, DSC2, CSPG4, ABCC2, ZC3H12C, GRIK4, SF3A3, CDC50A, AMIGO3, TMEM260, PHLPP2, SACM1L, CHURC1, LNPK, TMCO1, STAM, SNX6, DGAT1, MYH7, ALLC, SGPL1, CIB3, ACAD8, ATP5MC3,
APLP2, ELP1, SMIM23, MAP1LC3A, GUCY1A2, ATP5MK, NOM1, CSTB, ELOVL6, KLHL32, KRT18, SEMA3B, PTBP2, XCL1, DYDC2, CIMAP1A, UBQLN3, C4orf17, CXCL3, VCAM1, TRMU, MOV10L1, ADH5, HSPD1, RAD18,
SLC22A23, DHTKD1, LIMD1, MAP4K2, IDH3A, ADAP2, DYNLRB1, PBLD, RHOA, NINL, BLVRA, SENP5, C18orf54, CLTC, KIF13B, MDGA1, DECR2, LYRM4, RNF145, ALDOC, AARD, FAM124B, CDC42BPG, MECR, NT5C3B,
TTC39A, ELOVL7, CLASP1, ANAPC2, MOB4, ALDH7A1, NOC2L, CCDC38, PYGB, CISD3, LAMTOR2, BLOC1S1, KRIT1, ENO1, AQP1, GAS2L1, PBX1, FSCN3, MAPK12, TOM1L1, DGKE, ZNF616, MGAT4B, PRDM14, HAPLN2,
TTC34, TTC12, FGGY, EXOC6B, DDX1, NPBWR1, FRS3, PYROXD2, SH2D3C, TEFM, TMX2, CDKN2B, CBFA2T2, SNAPC2, SRSF9, REM1, PRELP, UCN, LNX1, DHX9, COX19, MAP6, TMEM255B, DENND3, SNRNP35,
RNF14, RAB9A, ANKRD34B, DMBX1, ISCU, COL13A1, SUDS3, MAPK13, QRICH2, GRK2, MVB12A, CHLSN, TSSC4, CCDC124, ACTL6A, TERB1, FUT4, GLS2, ADIPOR2, TMEM72, RRAGC, ZFP69, SLC25A5, DNTTIP1, SYCP2,
SLFN5, GAN, SEC24C, THUMPD2, ISG20, PKLR, LYPLA1, THTPA, SLC35B1, MED19, LAMC3, AP3S2, FH, KRT84, SULF1, HGS, DNAJA2, SEL1L, TBC1D15, PLEKHB2, UBE2V2, HFE, TMEM237, PKNOX1, GPR160,
PHB1, WDFY2, DSCC1, NRBP1, SLC25A11, ATP6AP2, MDH1, MFSD11, GPATCH2L, PKHD1L1, TAS2R42, GNG5, RIPPLY2, NDUFA5, ACE, MPHOSPH10, ABCC5, CGNL1, EIF2A, TSPAN17, POU2AF3, MAST4, PGPEP1L, SRD5A3, ETNK2,
DDX25, NCOR2, FEZ1, B3GAT3, DNAJC5B, ATG3, SLC12A6, KATNB1, EFCAB14, C4orf51, SCAP, KXD1, SEMA3A, SYCE3, DAAM1, DLC1, TIGAR, SERPINF1, TFRC, IDS, LETM1, GRIPAP1, GRAMD2B, SERINC3, PSME3IP1,
ASCC1, AOC2, CDADC1, COPS6, PNMA3, TRAP1, LSM10, DUSP12, TRAT1, VEPH1, RALGPS1, CCT8L2, MPC1, SLC25A37, UBE2D2, FMO4, CLEC4D, TSPAN3, SKP2, UTP3, POLDIP2, MECOM, MCCC1, GFRAL, SLC25A3,
GAPDH, ESRRB, COQ3, KLHL25, FAM3B, DNASE1L1, ATP6V1A, IDH3G, POP5, CRAMP1, RTL5, LAMA1, ALDH5A1, RPL37, MINAR1, GREB1L, IZUMO1, TOMM22, HK1, CCT3, PDE7A, NKIRAS1, CNNM2, SDR39U1, SLC24A5,
IFNE, PTCHD1, AVPR2, ZMAT3, ABAT, SLC25A17, SAMD10, WDR20, FZD4, KIRREL2, PRPS2, ACADL, NHS, NDUFS8, PANX2, BIN3, TSTD2, IPO8, CD274, FOXA3, KRT32, TPI1, NOAZFP, MAPK15, HELQ,
CREB1, OFD1, NDUFC2, LCN10, MTREX, NUDCD1, UGT8, SORD, SPOCK2, ADSS2, OLFM2, TBC1D9, SLC16A5, ACAD9, SNX32, NFS1, PLEKHM1, UBE3C, MRPL4, KLHL14, ZNF106, COLGALT1, ALG1, TTC28, NUP210,
WDR11, NLRC4, LRPPRC, OTOR, SUOX, MRO, DNAJB7, MMAA, MYDGF, PIGP, STIL, MARCHF5, SUCLG2, RAB11A, PPIB, UBA3, MAP1LC3B, ADAMTS6, VAPB, ZNF790, UBE2N, RAP1GAP, GALNT6, USP54, RUNX1,
FUT2, HSPA5, MAST2, UGCG, RGS5, USP19, APEH, CNTRL, KLHDC8A, MANEA, OXA1L, SMAP2, CTBP1, SLC25A25, HS6ST3, DNHD1, RHOT1, FRRS1, CTSV, TSHZ2, USP40, GREM2, C1QTNF9B, RPL28, ARHGAP12,
TKTL2, HDGFL2, LAT, GPR141, EIF2AK1, TRAPPC3L, KRT40, NCOA4, IQCH, CLIC5, MORN2, YPEL4, PFDN1, SPEN, FMO5, GIMAP4, MED12, PDCL, AK8, DSTYK, TRMT112, CHPF2, UGGT1, IGFN1, ZNF217,
SFXN4, JAZF1, ARHGAP21, LRMDA, MREG, IL22RA1, PCNX3, MICU2, SERAC1, ABLIM2, RRAGB, ARMCX5, TCF19, ELOVL1, AMER1, SKIC8, IPO4, FGD4, ACP6, NDP, PARVB, EHF, C8B, SCRIB, AASDH,
SNCG, KLHL11, DCAF8, PGAM1, PSMD12, NAA50, CYP20A1, PDPN, RIC3, CCNL1, TNS2, ASB14, SFN, TMEM243, DCAF4, CANX, IDE, STARD9, CEPT1, SNRPN, MMUT, ZFYVE16, ZBTB49, SNTA1, SLCO3A1,
DRG2, NUCB1, CEP162, ST6GALNAC2, CCDC120, SLC28A3, LRP2BP, POLR3K, PTGER1, ATP5PB, TTBK2, RB1CC1, ADPRH, JKAMP, SLX4IP, TRIM24, STRA6, CCT7, SLC25A31, STEAP2, H1-8, ANAPC7, TNK2, PCDH9, RMND5A,
BIVM, TTR, USF3, APCS, MGST2, DRC10, GGPS1, PNMA5, OR6K2, KRT1, GAL3ST2, LSM14A, RAD52, KPNA6, NKAIN3, ALOX5, ABCD3, FKBP2, UBQLN1, ARRDC1, TTC16, EHD4, TIMM8A, RBPJ, IGF2R,
GNS, ANKRD55, PRPF40B, PRAM1, MORF4L2, MYL12B, LDAH, INMT, SLC4A5, UBE2Z, ADGRG4, BNIP3L, HECTD2, PCSK4, FAN1, SNX14, CNMD, GPATCH8, OGDHL, MARK4, WDR25, ATP6V0C, ELL2, ATP8B1, ODR4,
MLF1, CGAS, SNAPIN, CRAT, SLC39A12, TLK2, SMPDL3A, RAB29, ANTKMT, SLC25A39, PSEN1, FIG4, PGK1, VWA8, DET1, SH3TC1, KNL1, FUNDC1, MYOM2, SCEL, CDC25A, RTL8B, ATOSB, NEDD1, UBXN11,
EXTL2, ZNF566, PTPRA, CLDN2, TYW1, DYNC1LI2, ABCA13, STARD5, RCC2, FOXI1, LY6G5B, AP3B1, CABP7, NOBOX, ABHD8, SUPT4H1, NDUFA7, IFT88, GADD45G, AICDA, RWDD3, CKAP2L, RBMS3, LIG3, TIMM29,
LRIF1, CEP164, TSSK1B, SSUH2, FREM1, MRGPRX2, UBE2J1, HIGD1A, OGFOD2, EFS, KDM4D, FSIP2, LRRC14B, CPEB3, PCYT1B, LOC101929469, ATXN7L3, PJA1, LCN9, ANKMY1, STK33, DNTTIP2, ANGPTL1, LNPEP, MYRFL,
COMTD1, DACH1, LRCH2, PKD2L1, YTHDC1, FAM227A, TSTD1, DDX60, SUPT3H, ZFX, NEURL4, RNF115, TMC7, TMEM175, OLFML1, OR4E2, AARS1, KL, LCTL, MRPS25, ZFP2, SUCLA2, TMEM87B, STAT6, FGF2,
PALB2, PSMC6, TMTC3, MYF5, CDT1, TMEM253, KYAT3, TEDC2, PSMD5, SLC5A1, ZRANB3, CORIN, VAT1L, COX11, RILP, HECTD1, TPPP2, SLC38A4, PCSK7, MOK, KCNA2, TSLIG1, COG5, INPP5F, TMC4,
EXOC5, MARK1, NDE1, HAUS1, MICALL2, PNPLA5, FRY, TLN1, SRFBP1, ADGRF2P, URB1, FOXD1, UQCRC1, SDAD1, PNPLA7, KCNJ8, ISCA2, RND2, SCN1A, DNM1L, TRPM5, FASTK, ITGA11, DNAJC15, ELF4,
ANKS3, TMEM192, USP35, RASEF, TSHB, MAPRE3, PARN, GOLGB1, MUSK, OTP, EVI5, IGF1, FEZ2, STAT4, PAX8, NOL7, PANK4, KCNJ16, DDX49, WFIKKN2, GPX2, EXOG, ABCC8, VEGFB, DAP3,
MVB12B, MED8, SOD3, PNPT1, MUL1, DENND4B, CARMIL2, PHF20, CCDC13, MEPE, SLC31A1, TIMM13, POU2AF1, OTX1, ZNF641, GPSM3, LRRC10B, CCR10, CTRL, PARPBP, COG6, CAPZA3, PDK4, PTK7, TMEM39A,
SLC35D2, GPHN, ANKRD35, ARL5A, USP20, TAF11, BLOC1S5, FAM170A, RSPH3, TUBA3E, IFNGR1, GBF1, CERT1, TCEAL6, KANSL2, GABRA6, RNF128, CCDC54, EXOC4, SPTSSB, TSPAN32, CELSR1, C1QTNF3, NDUFC1, ERAL1,
ZNF704, HDHD3, PPIL1, GARS1, YARS1, RABGAP1, SLA, CYP2S1, RLIM, MICB, IDUA, SYPL1, LOC730159, IL20RA, MUM1, GAB1, CSF2RA, ALX1, OR51D1, NFAM1, MIMS1, XKR6, METTL18, PAG1, DMAC2L,
YBX2, ESPL1, MAP2K2, TM9SF4, GPKOW, FASTKD2, SLC15A4, EIF2S2, KRT222, SLC39A13, IQCF1, CEP57

Low expression (650):
BET1L HEG1 MGAT1 CSN3 BAZ1B TLCD4 ADAM12 MEF2D PIGA EDARADD HTRA3 CCDC9 CDHR5 HEBP1 ABTB2 FGG CTPS2 LRRC40 OSBPL10 ATXN1 PDZD8 CYRIA SPATA32 PLA2G3 IDO2
NAA15 FAM89A SDS SCN5A KRAS GPR155 CPT1B SIX2 EPC2 RSPH6A FAM32A CCSAP GIMAP6 STK26 DDAH1 GPR26 SLC3A1 CDCA5 TRAF1 MORC1 SH3TC2 TGM4 POLE2 ZFP36 MLF2
GDF6 CHTF8 LHFPL4 PHTF2 DGKK MYNN BSND RASA3 COA5 NTMT1 CDCA3 WDR45B TBPL1 USP15 NUDT13 KRT80 CIDEC TEP1 TMEM213 LITAF MRI1 ASIC1 FBXL20 SOBP DHX32
H2BC18 ATP23 MED30 CDPF1 PPP1R3C JPH4 PAX3 DIMT1 LUC7L MPP2 CORO1A NXNL1 CD2 NCAN GPR156 BTG3 GPR137C EPX TES GALNT18 USP30 HPRT1 SUN5 CHST4 VPS8
ALKBH4 ESRP1 DCTN2 PRMT2IP SELENOS SIRPA NOP16 CALHM2 LRRC32 SLC36A2 MPIG6B PRSS16 ARAF PCSK2 PTH2R MAIP1 LRRC42 RBM28 NAA35 FBXL8 PLEKHF1 CHD3 SSX2IP PPIF FRMD6
CCNC TIMMDC1 TSLIG2 FAM110A MMP1 DVL2 LARP4B DIDO1 SHARPIN SPEM1 MGME1 ZHX2 HNRNPDL MICAL1 MAK16 CDKN1B PRR23A MRPS17 F2RL1 DNASE2B CLIP1 RPTN ITGAL CALHM6 ICOS
FNDC7 PIK3CG C15orf40 CENPT GUCA2A POLR1G CD7 ANGEL1 TOP1 RBM8A ANKRD53 ZNF282 GRIN1 PAPSS1 CNGA2 FTSJ1 APOC4 PEX7 CFAP410 FZD1 ZGRF1 POLR3GL NMI ADGRB3 ST6GALNAC1
ARHGDIB PIWIL1 PRND MED13L NFE2 POLR1D SCAMP4 ZNF638 YIPF5 ABHD16A COL18A1 FAM167B DGKH CAMK2B GMPR2 GGA1 ZFAND3 RBSN INTS13 IGSF6 CDK5R1 LRRC2 HMGCR CRLF1 PARD3B
PLCH2 MED26 SCLY UBTF GAS7 MNT CHMP4C PEX6 SMIM24 SIL1 CPN1 GDPGP1 TMEM132D C1RL PFAS ARHGAP17 AGPAT5 ALX4 BORCS6 USP13 NAGS TERT MRPL51 GNAQ TMEM116
CES5A TP53I11 SLC19A3 ZMAT1 MYRF KLK5 GNAI1 DERL1 CEP290 SOX14 PRSS46P S100G SLC52A2 KBTBD4 CD5 SBSN TAGAP OXCT1 CAMK2A CDK5RAP1 TBC1D22B U2AF2 MBOAT2 NAT14 CSTPP1
C9orf152 FANCB CDC42SE2 PHF23 BORCS7 CST5 ZNF408 ECD KLHL28 PLXNC1 FCMR SIRPB1 MAZ ETFBKMT ATF7IP NME3 CHST6 WDR83 KY ZC3H10 SLC43A3 PDIA5 NKG7 GUCY2C MRPL36
SLC41A1 TMEM144 ASIC2 CNBP SBNO1 SLCO2B1 PDE8B GRIK2 LRG1 CTDNEP1 PKP1 TDRD6 NUDT9 LYSMD4 RTL1 ST8SIA6 KCNMB4 ANKRD26 NHERF1 EEPD1 CERS6 SPPL3 AGFG1 IFRD1 GLRX2
GATB CELF3 C19orf81 DOK3 PSMC3IP LALBA NCEH1 UPK2 ALDH3A2 FBH1 GNB1 SLC30A2 PCK2 PHAF1 MARK3 CCDC169 PODN DDIT4 EFHB DCTN5 NUB1 CD47 POGK MCCC2 ECE1
GFRA2 IL18R1 BROX MCOLN2 TPK1 DHFR MOAP1 RNF25 KLC3 DDX46 CDX1 TAOK1 TMPRSS7 LACTB2 PHF3 EPM2AIP1 LOC728637 C5orf47 KCNS2 BCL11B PRKAG2 PCSK5 LRFN4 SNRNP70 RAD54L2
AMER3 C21orf91 MMP14 QPCT AGXT CHCHD6 FLOT1 PRR5 AEBP2 FGFR4 STIM1 KLHL10 PLEKHA1 PPP1R17 C19orf53 CHD4 DDX56 ZC3H12D CIRBP ZBTB12 GPR88 XPO7 SORCS2 SDHAF2 ENPP1
RASSF10 RGS9 HSD17B4 TNNC1 RAPGEFL1 CEBPD NAAA MOV10 PCM1 MANSC4 DPPA5 PRIMPOL ING5 CDH4 CACNA1D OSBPL11 RNF135 STK11 YIPF4 LECT2 SNU13 KLF10 SLC33A2 LMCD1 ZAR1
THAP11 LRIT1 C6orf15 LHX6 CNKSR1 TMEM161B RSL24D1 DCBLD1 ETV1 GIT1 TWF1 GRM1 KIF2C PHF10 NANS PCNX1 RFX7 SPON1 RRH NECAP2 MSC NARF SMC2 GATD1 ZCCHC7
BMP15 MMS22L WDR19 DGAT2 NEMP2 THOC2 PFN4 C3orf62 FAM133B CYP8B1 SLK TBC1D10A MINAR2 TSPAN14 DLG4 GPR4 ZCCHC8 ABCA8 KLK12 MATCAP1 AUP1 PHC3 MAP3K5 SARNP TIMP2
FGD6 WIPF2 GLMN SORCS3 UQCRC2 THBS1 ELP2 MBNL2 PIGL SPATA4 PROZ MYL1 SPTY2D1 CASZ1 CCR5 CRTC1 HSBP1 PLXND1 TMEM121B CTU1 SHROOM1 UNC13B MEGF6 PRRC1 MPLKIP
ZC3H18 STOX1 ANKRD60 HNRNPM SP2 ARF4 GALNT13 IGSF3 LRRC56 PAQR3 TSG101 SYTL4 HHIPL2 SYT1 LRRC3B PCDHGB5 CASK MMP13 BRICD5 SIRT7 OXSM CCDC198 ANKS1B AQP3 LYPD1
ACE2 DPF1 BANP HNRNPU SNAI3 CBX2 SLC23A1 SARS1 SSH1 RAI2 NNMT SERPINA6 RBM12 POFUT3 CCDC110 RAB27B USP1 RPAP2 SLC6A3 RGMB ST3GAL2 MEP1A RPL35 B4GALT3 LRCOL1
TNS3 SYNGR4 WDR13 TTC13 RAB11FIP2 MED17 MEX3C OR1B1 LRIG3 CDK10 CXCL17 ENG WDR64 MPRIP TAC1 RNASE10 CD79A UNG MAN1A2 CCDC159 MAP7D1 SMIM7 PPP3R1 TM9SF1 RBPJL
SLITRK6 VASN CARF OR5A1 INO80 WDR91 H2AC4 SPATA2L RAB40B KCNK10 STRA8 NDUFS4 BRDT KRT13 MTG2 FAM20A ERRFI1 CST6 BCAP29 RPH3AL DCST1 TEX13A EXTL3 ZWILCH SMYD1
ARMCX2 KDELR1 ZNF239 RAB3GAP1 IGFBP5 SYPL2 UBR7 NARS2 SEMA4A CITED2 FXN MORN4 PRICKLE2 CTSA RARRES1 ZNF334 TOX3 SLC25A41 EMSY PEX10 USF1 HOXA10 CDK7 ZNF281 NUP88
TOMM6 CHN2 RAD54B ZNF317 IL36A LIMD2 GLOD4 STAMBP NMD3 PPP1R16B EIF3M SLC15A1 GBA2 EP400 FADD GLOD5 MTMR2 SUZ12 CIC TNFRSF17 PHYH CBX1 KCTD17 IL17A RPS20
RNF180 RPS3 PLEKHG4 TIA1 OR1Q1 THAP12 ZFP28 EMP3 RXFP3 CDKL5 TROAP ANKLE2 FZR1 IPO9 SPOCK1 SHISA9 TNFAIP6 BTBD3 GABRA4 CCDC71L PNISR SIKE1 LHX2 AADAC GUCD1

Set: periventricular stratum of r6BM
